Phenotype: spicules protrude
Species: Caenorhabditis elegans
Database: WormBase phenotype annotations
Description: The elongated sclerotized structures covered by a hardened layer of cuticle in the male tail (which are actively everted during copulation to fasten the male copulatory fan to the vulva) constitutively extend into the external environment through the cloacal opening. In C. elegans males there are two copulatory spicules.
Identifier: WBPhenotype:0001522
Parent terms: is a cloacal morphology variant

Genes whose perturbation gives this phenotype (4):
- unc-9 (Innexin;Innexin unc-9): (allele) WB:WBVar00142960
- egl-19 (Voltage-dependent L-type calcium channel subunit alpha): (allele) WBPaper00001709; (allele) WBPaper00031871
- uba-1 (E1 ubiquitin-activating enzyme): (allele) WBPaper00032030
- phm-2 (Pharyngeal muscle protein 2): (allele) WBPaper00001709
